Gene set: Platelet crit 30090 raw
Species: Homo sapiens
Database: Enrichr library UK Biobank GWAS v1
Set type: genes mapped to variants associated with a trait
Resource: https://www.ukbiobank.ac.uk/tag/gwas/

Genes (646):
A4GALT ABCA4 ABCC10 ABCC4 ABI2 ACHE ACSBG1 ACSL1 ACTN1 ACVRL1 ADCY5 ADD3 ADGRV1 ADO AFF3 AGPAT1 AK3 AK4 AKR1A1 ALDOA ALKBH5 ALPK2 ANAPC7 ANGPTL5 ANKDD1A
ANKDD1B ANKMY1 ANKRD13A ANKRD26 APOBR APOC1 APOC3 APOH ARFRP1 ARHGAP25 ARHGAP42 ARHGEF11 ARHGEF12 ARHGEF3 ARHGEF9 ARID1A ARID2 ARID4B ARID5B ARMC10 ARPC2 ARVCF ATAD2B ATP13A1 ATP4A
ATP5F1E ATP5PO ATXN2 AUH B3GNT5 B4GALNT1 BABAM2 BACH2 BAK1 BAX BAZ1B BAZ2B BBX BCAS3 BCL2 BCL2L11 BID BLTP3A BRD4 BTBD1 BZW1 C11orf65 C16orf96 C2CD2 C2CD5
CABLES1 CACNA1C CAPN12 CAPN3 CAPZA2 CAPZB CARMIL1 CASS4 CBL CCDC62 CCND2 CCND3 CCNL1 CD164 CD226 CD300LF CD33 CD34 CD36 CDK2AP1 CDK6 CDKN1B CDKN2A CDKN2B CEBPA
CEP112 CFAP77 CHCHD6 CHRDL1 CIMAP1A CLIC4 CLIP1 CMTM8 CNEP1R1 CNN2 COL4A2 COPZ1 COX19 COX6A1 CPS1 CREB1 CSF1 CSRNP1 CTCF CUX1 CUX2 CXXC4 CXXC5 CYP26A1 CYP2C19
CYP3A7 DACH1 DENND2B DENND2D DENR DEPTOR DGKD DIP2B DIPK1A DLEU7 DLG5 DLK1 DLL1 DNAJC5B DOCK10 DOT1L DPF1 DPYSL5 DRC12 DUSP14 DYNC2LI1 ECM1 EDNRA EGF EGFR
EGR1 EHD3 EHD4 EIF3A EIF3M EIF4A3 ELF1 ELOVL1 EMID1 ENO1 ENTPD1 ENTPD6 EPB41L2 ERG ETS1 EXOC3L2 EXOC3L4 EXOC6B FAAH2 FABP6 FADS1 FADS2 FAM107B FAM182B FAM227A
FBXO47 FBXW5 FHIP1A FLACC1 FN1 FOXK2 FOXR2 FREM3 FRG1BP FUT8 GAB2 GABPB1 GADD45A GADD45G GADD45GIP1 GALNT2 GATA2 GC GCDH GCKR GCSAML GFI1B GH2 GINS1 GIPC2
GLDC GLI1 GLIS3 GLTP GNA12 GOLM2 GPATCH8 GSDMC GSN GSTA2 GSTA3 GSTA5 GYPA H1-7 H2AZ2 H2BC4 HAND2 HBS1L HDAC7 HDAC9 HECTD4 HEMGN HEPH HGFAC HIC1
HLA-A HLA-B HLA-C HLA-DOA HLA-DPA1 HLA-E HLA-G HMGA1 HNF1A HNRNPAB HNRNPD HOXA9 HSD17B13 HSF2 ICA1L IFNG IFT80 IGF1R IGF2BP2 IKZF1 IKZF2 IL38 IL40 INHBE INPP1
INSRR IPPK IQGAP2 IRF1 IRS1 IRS2 ITPK1 ITSN1 IVNS1ABP JCAD JPH2 KALRN KANSL1 KCND3 KCNN3 KCNQ1 KDM6B KDM7A KIAA1614 KIF16B KIF26A KIF3B KIRREL3 KIT KLF8
KLHL1 KLHL23 KLHL6 KLRC4 KLRF2 KPNA7 KRABD3 LAMA5 LAPTM5 LAT LCLAT1 LCORL LDLRAD4 LEKR1 LEPR LGALS8 LHFPL2 LIME1 LINC01565 LINC02915 LMCD1 LMO4 LRRC8C LRRN2 LTBR
LY75 MACF1 MAF MAFB MAGEH1 MAP3K13 MAP3K6 MARK4 MAST2 MAST4 MASTL MAT2A MECOM MEF2C MEF2D MEGF9 METAP2 MEX3C MFN2 MFSD2A MITF MKLN1 MN1 MNMIP1 MOB4
MOGS MPHOSPH9 MRPL42 MRPS14 MSI2 MSN MTSS1 MXD3 MYC MYEOV MYH13 MYL2 MYMK MYO9B MYRF NAV3 NCAPG2 NCOA1 NCOA2 NCOR1 NDFIP1 NEK10 NEU1 NF1 NFE2
NFE2L3 NFIC NHP2 NIBAN2 NINJ2 NKX2-3 NMT1 NOC3L NPEPPS NPR1 NREP NRF1 NSF NSMCE2 NUB1 NUDC NUDCD1 NUP160 NUP205 NXN NXNL2 OR2AE1 OR5V1 OSER1 P2RY2
P3H2 PAFAH1B1 PAK2 PANK1 PARP1 PCGF6 PDE5A PDE7A PDE7B PDGFC PDIA3 PDLIM2 PEMT PGBD2 PIAS1 PICALM PIK3R3 PILRB PIM1 PJA1 PJA2 PKN2 PKN3 PLAG1 PLAUR
PLCB1 PLCL1 PLEC PLEK PLEKHA6 PMM1 PNPLA3 POGLUT3 POLR3H POT1 PPARD PPARG PPP1R12A PPP1R14B PRDM16 PREX1 PRIM1 PRKCE PRKCZ PRKRIP1 PRPF3 PRR3 PRR5L PRRG4 PRTFDC1
PSMB7 PSMG1 PSTPIP2 PTEN PTPN1 PTPN13 PTPN7 PTPRC PTPRH PTPRJ PXK PXMP4 QKI RAB11FIP3 RAB34 RAB39A RACGAP1 RAD51B RALGPS2 RAP2B RARB RASAL2 RBM38 RBMS1 RBPMS
RCC1 RCOR1 REEP3 REST RHBDD2 RHD RHOA RHOF RHOG RLN2 RMI1 RNF150 RNF2 RNF215 RNF220 RPH3A RPL3 RPP14 RPP21 RPS13 RPS21 RREB1 RSU1 RTEL1 RTN4
RUNX1 RYBP S100A13 S1PR4 SATB1 SBNO1 SBSN SCAMP1 SCMH1 SENP7 SERINC1 SERPINA1 SERTAD2 SETBP1 SETDB1 SGK1 SH2B3 SH3BP4 SHB SIK3 SIRPA SKAP1 SKI SLC11A2 SLC25A11
SLC25A37 SLC38A1 SLC38A4 SLC39A13 SLC45A1 SLC45A4 SLC4A10 SLC4A7 SLC7A5 SLCO1B1 SLFN14 SMG6 SNX2 SNX24 SOWAHC SOX17 SPATA31G1 SPIN3 SPIN4 SPRY1 SRP9 SSBP2 ST3GAL3 ST6GAL1 ST7L
STAG1 STMP1 STN1 STON2 STRADA STXBP4 STXBP6 SUFU SUGP2 SUSD3 SVEP1 SYNDIG1 SYT4 SZT2 TADA2A TADA2B TAOK2 TBC1D10A TBC1D14 TCF4 TCF7L2 TCIM TCL1A TDRD15 TECTB
TENM4 TENT4B TENT5C TERT TESC TESK2 TET2 THADA THEMIS2 THOP1 THPO TIMD4 TLCD5 TLE4 TLN1 TM2D1 TM4SF18 TMBIM1 TMC4 TMEM161B TMEM170A TMEM259 TMPRSS6 TNFRSF13B TNFSF10
TNFSF12 TNFSF13B TNPO1 TP53BP1 TPM3 TPM4 TRABD TRAF5 TRAFD1 TRDMT1 TRIB2 TRIM49B TRMO TSBP1 TTBK2 TTC28 TTC7A TULP4 TYK2 UBASH3B UBE2K UBE2Q2P16 UBE2Z UBQLN2 UBR1
UBXN2A UMPS UQCRC1 USP15 USP25 USP28 USP30 USP51 USP7 VLDLR VMP1 VPS33A VSTM4 VWF WASF2 WASL WRNIP1 WWOX YEATS2 YES1 YLPM1 ZBTB16 ZBTB20 ZC3H7B ZC3HAV1
ZC3HC1 ZCCHC24 ZCWPW1 ZFAT ZFP36L2 ZFP90 ZFPM1 ZFPM2 ZMAT3 ZNF318 ZNF367 ZNF484 ZNF486 ZNF487 ZNF521 ZNF584 ZNF644 ZPR1 ZSCAN23 ZSWIM6 ZXDA
